# CHLOROTRIANISENE

Organism: Homo sapiens
Source: DGIdb

Targets (5):
- AR (androgen receptor): DTC
- RORC (RAR related orphan receptor C): DTC
- ESR1 (estrogen receptor 1): DTC, TEND, TTD, TdgClinicalTrial
- ESR2 (estrogen receptor 2): modulator; ChEMBL
- NPSR1 (neuropeptide S receptor 1): DTC
